Organism: Rattus norvegicus
Source: miEAA, GO Annotations indirect mature

microRNAs (52):
- rno-let-7a-5p
- rno-let-7d-5p
- rno-let-7e-5p
- rno-miR-1-3p
- rno-miR-101a-3p
- rno-miR-106b-5p
- rno-miR-107-3p
- rno-miR-124-3p
- rno-miR-130a-3p
- rno-miR-132-3p
- rno-miR-133a-5p
- rno-miR-145-5p
- rno-miR-146a-5p
- rno-miR-15b-5p
- rno-miR-16-5p
- rno-miR-17-5p
- rno-miR-182
- rno-miR-193b-3p
- rno-miR-195-5p
- rno-miR-199a-5p
- rno-miR-19b-3p
- rno-miR-200a-3p
- rno-miR-203a-3p
- rno-miR-206-3p
- rno-miR-208a-3p
- rno-miR-21-3p
- rno-miR-21-5p
- rno-miR-210-3p
- rno-miR-214-3p
- rno-miR-290
- rno-miR-292-5p
- rno-miR-293-5p
- rno-miR-29a-3p
- rno-miR-29b-1-5p
- rno-miR-29b-3p
- rno-miR-29c-3p
- rno-miR-30a-5p
- rno-miR-30b-5p
- rno-miR-30c-5p
- rno-miR-30e-5p
- rno-miR-338-3p
- rno-miR-34a-3p
- rno-miR-34a-5p
- rno-miR-378a-3p
- rno-miR-382-5p
- rno-miR-494-3p
- rno-miR-499-5p
- rno-miR-676
- rno-miR-7a-5p
- rno-miR-7b
- rno-miR-93-5p
- rno-miR-98-5p

microRNA set: protein homodimerization activity (GO:0042803)
